PFOCR Pathway Figure Associations 2023
Organism: Homo sapiens
Source: Harmonizome

GSK3B, MAX, MYC (PMC1859939__F5; Signal transduction pathways involved in Ha-ras-mediated AEG-1 induction (Pathway Figure Optical Character Recognition, ))
APC, CS, PC, PLG, TFPI (PMC1763171__F2; The inflammatory, coagulation, and fibrinolytic pathways are linked at many levels, leading to organ failure and eventually death (Pathway Figure Optical Character Recognition, ))
MTOR, PDK1, RHEB, RICTOR, TSC1, TSC2 (PMC3164983__F1; mTOR inhibitors in renal cell carcinoma (Pathway Figure Optical Character Recognition, ))
ABCA1, APOE, LDLR, LRP1 (PMC2908393__F5; Apolipoprotein E and its receptors in Alzheimer's disease: pathways, pathogenesis and therapy (Pathway Figure Optical Character Recognition, ))
CD44, NANOG, PDCD4, STAT3, XIAP (PMC3179812__F6; Stem Cell Marker (Nanog) and Stat-3 Signaling Promote MicroRNA-21 Expression and Chemoresistance in Hyaluronan/CD44-activated Head and Neck Squamous Cell Carcinoma Cells (Pathway Figure Optical Character Recognition, ))
CDK4, SMAD3, SMAD4 (PMC2726720__F3; Interplay of TGFB, Wnt/Beta-catenin, Hedgehog, and Notch in stem cell differentiation and tumorigenesis (Pathway Figure Optical Character Recognition, ))
JAK1, STAT1, STAT3, TYK2 (PMC1820632__F1; Cytokine-Effects on Glucocorticoid Receptor Function: Relevance to Glucocorticoid Resistance and the Pathophysiology and Treatment of Major Depression (Pathway Figure Optical Character Recognition, ))
BAX, E2F1, MDM2 (PMC2040891__F5; UVB acts at both the switch and the switched pathway to trigger UV-induced apoptosis (Pathway Figure Optical Character Recognition, ))
ARF6, COIL, RAC1 (PMC2063819__F7; The newly identified NT3-activated signaling pathway (Pathway Figure Optical Character Recognition, ))
CDC20, CDC6, CLN3, GML (PMC2248159__F2; A part of the yeast cell cycle pathway available from KEGG [26] (Pathway Figure Optical Character Recognition, ))
ATM, BRCA1, FANCD2, MRE11 (PMC2904042__F2; Concurrent deregulation of the top five canonical pathways in retinoblastoma (RB) tumors (Pathway Figure Optical Character Recognition, ))
IFNAR1, IFNAR2, JAK1, STAT1, STAT2, TYK2 (PMC3185527__F3; Illustration of the type I IFN signaling pathway and its inhibition by the henipavirus P, V and W proteins (Pathway Figure Optical Character Recognition, ))
APC, CDC42, DAAM1, VANGL2, WNT1, WNT11 (PMC2796982__F3; Regulation of convergence and extension movements during vertebrate gastrulation by the Wnt/PCP pathway (Pathway Figure Optical Character Recognition, ))
AKT2, PDK1, PDK2, PI3 (PMC316759__F5; Regulation of reproductive growth and metabolism by the DAF-2 insulin receptor-like signaling pathway (Pathway Figure Optical Character Recognition, ))
PDK1, PTEN, RHEB, TSC1, TSC2 (PMC3124126__F1; Molecular signaling cascades which normally control mTORC1 activity and may become dysregulated in B-cell lymphomas leading to aberrant mTORC1 signaling activation (Pathway Figure Optical Character Recognition, ))
EGF, EGFR, PELP1, SF1, SRC (PMC2997573__F1; The current understanding of PELP1 signaling pathway (Pathway Figure Optical Character Recognition, ))
CXCR4, EIF4E, MTOR, PI3, TSC2 (PMC2728144__F6; Schematic diagram depicting our findings on the post-transcriptional regulation of CXCR4 in MCF7-HER2 cells as a result of estrogen and HER2 cross-talk and the involvement of activated PI3K and MAPK pathways and TSC2 (tuberin) (Pathway Figure Optical Character Recognition, ))
DNA2, FEN1, PIF1 (PMC2590699__F1; Current model for Okazaki fragment maturation (Pathway Figure Optical Character Recognition, ))
APC, CREBBP, TCF4 (PMC3110730__F1; Wnt signaling and regulation of Beta-catenin in tumorigenesis (Pathway Figure Optical Character Recognition, ))
ABCG5, ABCG8, ACAT2, NPC1L1 (PMC3216277__F5; Pathways underlying the absorption of cholesterol from the intestinal lumen and its delivery to the liver (Pathway Figure Optical Character Recognition, ))
BDNF, CDK5, MMP9 (PMC3152742__F3; Proposed lithium's neuroprotective effects against cerebral ischemia (Pathway Figure Optical Character Recognition, ))
ATF4, BAX, BCL2, TRAF2 (PMC2865177__F1; ER stress-induced apoptotic pathways (Pathway Figure Optical Character Recognition, ))
CD53, LYAR, VDAC1 (PMC15989__F4; Hypothetical LYar and LYas cells (Pathway Figure Optical Character Recognition, ))
PTCH1, SHH, SMO, SUFU (PMC2721821__F6; Graphical representation of the Hh signaling pathway in its activated state and possible sites of HPI action (Pathway Figure Optical Character Recognition, ))
LTA, LTB, PGD (PMC2727910__F1; Map of arachidonic acid (AA) cascade (Pathway Figure Optical Character Recognition, ))
COMT, GSTP1, NAT2, UGT2B11 (PMC2879563__F1; Subdivision of the estrogen metabolic pathway (Pathway Figure Optical Character Recognition, ))
CD40, GC, NFKB1, TRAF2 (PMC3202302__F1; Signaling by the TNFR superfamily in B-cell biology and disease (Pathway Figure Optical Character Recognition, ))
EGR1, GRB2, LHB, SRC (PMC1951533__F14; Proline-Rich Tyrosine Kinase 2 Mediates Gonadotropin-Releasing Hormone Signaling (Pathway Figure Optical Character Recognition, ))
ELF2, GSK3B, MTOR, RHEB, TSC2 (PMC2645305__F3; Airway Smooth Muscle Growth in Asthma (Pathway Figure Optical Character Recognition, ))
ATM, ATR, CDC25A, CDC25C, CDK2 (PMC2817888__F3; ATM/ATR DNA damage response pathway and its downstream effectors leading to either G1/S or G2/M phase arrest (Pathway Figure Optical Character Recognition, ))
